response to growth hormone-releasing hormone
Mus musculus, Gene Ontology annotations

Any process that results in a change in state or activity of a cell or an organism (in terms of movement, secretion, enzyme production, gene expression, etc.) as a result of a growth hormone-releasing hormone stimulus. Growth hormone-releasing hormone regulates the release of growth hormone, as well as some pancreatic proteins, and possibly other proteins.

Identifier: GO:1990864
Synonyms: response to GHRF; response to GRF; response to growth hormone-releasing factor; response to somatocrinin; response to somatoliberin; response to somatorelin
Parent terms: is a response to hormone
Aspect: biological process
Evidence codes: IEA electronic annotation

Genes annotated directly (1):
- Reg1 (regenerating islet-derived 1): involved in, IEA
